# brain development

Organism: Bos taurus
Source: Gene Ontology annotations
Aspect: biological process
Evidence codes: IBA biological aspect of ancestor; IEA electronic annotation; ISS sequence or structural similarity

The process whose specific outcome is the progression of the brain over time, from its formation to the mature structure. Brain development begins with patterning events in the neural tube and ends with the mature structure that is the center of thought and emotion. The brain is responsible for the coordination and control of bodily activities and the interpretation of information from the senses (sight, hearing, smell, etc.).

Genes annotated directly (6):
- CDK5R1 (cyclin dependent kinase 5 regulatory subunit 1): involved in, ISS; IBA; IEA
- SMG9 (SMG9 nonsense mediated mRNA decay factor): involved in, IEA; ISS
- TMX2 (thioredoxin related transmembrane protein 2): involved in, ISS; IBA; IEA
- GIT1 (GIT ArfGAP 1): involved in, IEA; IBA
- ECE2 (endothelin converting enzyme 2): involved in, IEA; ISS
- PPT1 (palmitoyl-protein thioesterase 1): involved in, IEA; ISS PMID:8895569

Genes annotated directly: involved in, IEA (42):
APOD, BPTF, HSPG2, MATCAP1, RAB3GAP1, BRINP1, DHX37, FOXJ1, GIT2, PROX1, PTCH1, EOMES, SLC1A1, POU3F4, LAMA1, ANAPC7, MACROD2, SETD1A, TBR1, SHROOM4, FOXG1, DSCAML1, EML1, ARNT2, PLXNB2,
CIC, SLC6A17, UTP3, DMBX1, ADGRG1, TBC1D23, ZIC1, EPHA7, POU3F2, MFSD2A, ATXN1, POU3F1, POU3F3, NNAT, BAG6, PALS1, KDM4B

Genes annotated directly: involved in, IBA (27):
- GRHL2 (grainyhead like transcription factor 2)
- SOX12 (SRY-box transcription factor 12)
- VAX1 (ventral anterior homeobox 1)
- JHY (junctional cadherin complex regulator)
- SOX15 (SRY-box transcription factor 15)
- SOX14 (SRY-box transcription factor 14)
- AMIGO2 (adhesion molecule with Ig like domain 2)
- EMX1 (empty spiracles homeobox 1)
- LOC781679 (transcription factor SOX-3)
- CDK5R2 (cyclin dependent kinase 5 regulatory subunit 2)
- MEIS3 (Meis homeobox 3)
- AMIGO3 (adhesion molecule with Ig like domain 3)
- PBX3 (PBX homeobox 3)
- PAX6 (paired box 6)
- SCT (secretin)
- RTN4 (reticulon 4)
- EMX2 (empty spiracles homeobox 2)
- MEIS1 (Meis homeobox 1)
- CNTN1 (contactin 1)
- PBX4 (PBX homeobox 4)
- SOX11 (SRY-box transcription factor 11)
- CXCR4 (C-X-C motif chemokine receptor 4)
- SOX21 (SRY-box transcription factor 21)
- CNTN5 (contactin 5)
- VAX2 (ventral anterior homeobox 2)
- NOTO (notochord homeobox)
- PBX1 (PBX homeobox 1)

Genes annotated directly: involved in, ISS; IEA (5):
- CLN5 (CLN5 intracellular trafficking protein)
- CX3CR1 (C-X3-C motif chemokine receptor 1)
- NDUFS4 (NADH:ubiquinone oxidoreductase subunit S4)
- QARS1 (glutaminyl-tRNA synthetase 1)
- UFM1 (ubiquitin fold modifier 1)

Genes annotated directly: involved in, ISS (7):
- BGLAP (bone gamma-carboxyglutamate protein)
- CKB (creatine kinase B)
- DDIT4 (DNA damage inducible transcript 4)
- IER3IP1 (immediate early response 3 interacting protein 1)
- PCDH18 (protocadherin 18)
- RAB18 (RAB18, member RAS oncogene family)
- UFC1 (ubiquitin-fold modifier conjugating enzyme 1)

Genes annotated directly: involved in, IBA; IEA (5):
- NIPBL (NIPBL cohesin loading factor)
- CHD8 (chromodomain helicase DNA binding protein 8)
- ATXN1L (ataxin 1 like)
- MAST1 (microtubule associated serine/threonine kinase 1)
- ZNF335 (zinc finger protein 335)

Further genes annotated to more specific terms (121):
A0AAA9SKG6 A0AAF6YHR7 AKIRIN2 AKNA AQP1 ASCL1 ATF2 ATF5 BLOC1S2 BLOC1S6 BMP7 C1H21orf91 C5H12orf57 CBLN1 CEND1 CHD5 CLP1 CNTNAP2 COL3A1 CSF1R DAB2IP DCT DIXDC1 DLL1 DRAXIN
EFHC1 EGR2 EN1 EPHB2 FAIM2 FAT4 FEZF1 FOXB1 FOXC1 FUT1 FXR1 GPR161 GRID2 GSK3B GSX2 HES1 HESX1 HSPA5 HTR6 INHBA KIF14 KIF26A LAMB1 LHX6 LHX8
LRP6 LRRK2 MBOAT7 MCPH1 METTL14 MGARP NARS1 NCAPG2 NDE1 NDEL1 NEUROD1 NEUROD2 NEUROG1 NEUROG2 NFIB NKX2-6 NOG NPY NRP2 NTRK2 NUMB NUMBL OTX1 PAFAH1B1 PCM1
PDSS2 PHOX2B PLXNA1 PLXNA3 PLXNA4 PROP1 PTF1A RAC1 RAPGEF2 RELN ROBO2 RTN4RL1 SALL1 SALL3 SEMA3E SEMA6B SEZ6 SEZ6L SEZ6L2 SHH SIN3A SIX3 SLC6A4 SLIT2 SMC2
SMC4 SMO SRGAP2 SSBP3 SUN2 TMEM108 TRAPPC9 TRNP1 TSKU TTBK2 TUBA1A UQCRQ VPS51 WDR62 WNT1 WNT2 WNT2B WNT5A WNT7B ZDHHC16 ZNF365

Identifier: GO:0007420
Parent terms: is a animal organ development; part of central nervous system development; part of head development
Child terms with annotated genes: ventricular system development (6); trigeminal sensory nucleus development (1); forebrain development (99); midbrain development (8); hindbrain development (31); midbrain-hindbrain boundary development (1); brain morphogenesis (5)
